# PMC5534384 F2

Organism: Homo sapiens
Source: Enrichr library PFOCR Pathways 2023
Set type: genes read from a pathway figure of a published paper
Resource: https://pfocr.wikipathways.org/

Genes (10):
CCN2, EGF, HGF, LTA, LTB, MET, TGFA, TNF, WNT2, WNT9B

Study: PMC5534384
